hydrolase activity, hydrolyzing O-glycosyl compounds
Drosophila melanogaster, Gene Ontology annotations

Catalysis of the hydrolysis of any O-glycosyl bond.

Identifier: GO:0004553
Synonyms: O-glucosyl hydrolase activity
Parent terms: is a hydrolase activity, acting on glycosyl bonds
Child terms with annotated genes: lysozyme activity (17); L-iduronidase activity (1); chitinase activity (10); poly(ADP-ribose) glycohydrolase activity (1); mannosidase activity (15); galactosidase activity (4); glucosidase activity (17); trehalase activity (1); fucosidase activity (1); hexosaminidase activity (6); amylase activity (3); glycosylceramidase activity (4); mannosyl-glycoprotein endo-beta-N-acetylglucosaminidase activity (1); glucuronidase activity (2); [protein]-3-O-(N-acetyl-D-glucosaminyl)-L-serine/L-threonine O-N-acetyl-alpha-D-glucosaminase activity (1)
Aspect: molecular function
Evidence codes: IBA biological aspect of ancestor; IEA electronic annotation

Genes annotated directly (1):
- CG16965 (uncharacterized protein): enables, IBA

Genes annotated directly: enables, IEA (26):
- Cht7 (Chitinase 7)
- Gal (beta galactosidase)
- Hexo1 (Hexosaminidase 1)
- CG33080 (uncharacterized protein)
- Idua (alpha-L-iduronidase)
- Cht2 (Chitinase 2)
- Cht4 (Chitinase 4)
- CG7985 (uncharacterized protein)
- CG7997 (uncharacterized protein)
- AGBE (1,4-Alpha-Glucan Branching Enzyme)
- Ect3 (Ectoderm-expressed 3)
- Hexo2 (Hexosaminidase 2)
- CG5731 (uncharacterized protein)
- Cht6 (Chitinase 6)
- Cht9 (Chitinase 9)
- tobi (target of brain insulin)
- Cht8 (Chitinase 8)
- fdl (fused lobes)
- betaGlu (beta glucuronidase)
- Cht11 (Chitinase 11)
- CG33090 (uncharacterized protein)
- CG15117 (uncharacterized protein)
- GCS2alpha (Glucosidase 2 alpha subunit)
- CG9701 (uncharacterized protein)
- Cht10 (Chitinase 10)
- Cht5 (Chitinase 5)

Further genes annotated to more specific terms (56):
- alpha-Man-IIb (alpha-Mannosidase class II b)
- CG11159 (uncharacterized protein)
- GCS1 (Glucosidase 1)
- CG6421 (uncharacterized protein)
- LysP (Lysozyme P)
- alpha-Man-Ia (alpha-Mannosidase class I a)
- Edem1 (ER degradation enhancer, mannosidase alpha-like 1)
- Mal-A4 (Maltase A4)
- LysD (Lysozyme D)
- CG9485 (uncharacterized protein)
- LysB (Lysozyme B)
- CG14015 (uncharacterized protein)
- Mal-A6 (Maltase A6)
- CG6429 (uncharacterized protein)
- ENGase (Endo-beta-N-acetylglucosaminidase)
- alpha-Man-IIa (alpha-Mannosidase class II a)
- Gba1b (Glucocerebrosidase 1b)
- Naglu (N-acetyl-alpha-glucosaminidase)
- LManII (Lysosomal alpha-mannosidase II)
- CG6426 (uncharacterized protein)
- LysS (Lysozyme S)
- Gba1a (Glucocerebrosidase 1a)
- Fuca (alpha-L-fucosidase)
- CG16756 (uncharacterized protein)
- Amy-d (Amylase distal)
- Parg (Poly(ADP-ribose) glycohydrolase)
- Mal-A8 (Maltase A8)
- Mal-B2 (Maltase B2)
- beta-Man (beta-Mannosidase)
- Oga (O-GlcNAcase)
- CG14823 (uncharacterized protein)
- CG16799 (uncharacterized protein)
- CG8492 (uncharacterized protein)
- Mal-A1 (Maltase A1)
- Mal-B1 (Maltase B1)
- LManIII (Lysosomal alpha-mannosidase III)
- Edem2 (ER degradation enhancer, mannosidase alpha-like 2)
- LManI (Lysosomal alpha-mannosidase I)
- Mal-A5 (Maltase A5)
- LManVI (Lysosomal alpha-mannosidase VI)
- alpha-Man-Ic (alpha-Mannosidase class I c)
- Amyrel (Amylase related)
- CG6435 (uncharacterized protein)
- Mal-A2 (Maltase A2)
- LManV (Lysosomal alpha-mannosidase V)
- alpha-Man-Ib (alpha-Mannosidase class I b)
- LysE (Lysozyme E)
- CD98hc (CD98 heavy chain)
- Mal-A7 (Maltase A7)
- Mal-A3 (Maltase A3)
- Amy-p (Amylase proximal)
- CG30062 (uncharacterized protein)
- LysX (Lysozyme X)
- Treh (Trehalase)
- LManIV (Lysosomal alpha-mannosidase IV)
- CG7798 (uncharacterized protein)
